positive regulation of sodium ion export across plasma membrane
Mus musculus, Gene Ontology annotations

Any process that activates or increases the frequency, rate or extent of sodium ion export across the plasma membrane.

Identifier: GO:1903278
Synonyms: positive regulation of sodium ion export from cell; up regulation of sodium ion export from cell; up-regulation of sodium ion export from cell; upregulation of sodium ion export from cell
Parent terms: is a positive regulation of sodium ion transmembrane transport; is a regulation of sodium ion export across plasma membrane
Regulates: positively regulates sodium ion export across plasma membrane
Aspect: biological process
Evidence codes: IBA biological aspect of ancestor; IEA electronic annotation; IMP mutant phenotype; ISO sequence orthology; ISS sequence or structural similarity

Genes annotated directly (4):
- Atp1b1 (ATPase, Na+/K+ transporting, beta 1 polypeptide): involved in, IEA; ISO
- Atp1b2 (ATPase, Na+/K+ transporting, beta 2 polypeptide): involved in, IEA; ISO
- Atp1b3 (ATPase, Na+/K+ transporting, beta 3 polypeptide): involved in, IEA; ISO
- Fxyd1 (FXYD domain-containing ion transport regulator 1): involved in, IMP (occurs in regular ventricular cardiac myocyte) PMID:17095720; ISS; IBA

Genes annotated directly: involved in, IBA (6):
Fxyd7, Fxyd2, Fxyd6, Fxyd5, Fxyd3, Fxyd4
